# ARID1B

Organism: Homo sapiens
Source: Harmonizome dataset NURSA Protein-Protein Interactions
Set type: interacting protein
Association: protein-protein associations by co-occurrence of proteins in complexes recovered using IP-MS
Measurement: protein complex by immuno-precipitation followed by mass spectrometry

AT rich interactive domain 1B (SWI1-like). This locus encodes an AT-rich DNA interacting domain-containing protein. The encoded protein is a component of the SWI/SNF chromatin remodeling complex and may play a role in cell-cycle activation. The protein encoded by this locus is similar to AT-rich interactive domain-containing protein 1A. These two proteins function as alternative, mutually exclusive ARID-subunits of the SWI/SNF complex. The associated complexes play opposing roles. Alternatively spliced transcript variants encoding different isoforms have been described. [provided by RefSeq, Feb 2012] (NCBI Entrez Gene Database, 57492)

Genes (9):
- DPF2 (double PHD fingers 2)
- SMARCD1 (SWI/SNF related BAF chromatin remodeling complex subunit D1)
- SMARCD2 (SWI/SNF related BAF chromatin remodeling complex subunit D2)
- SMARCC1 (SWI/SNF related BAF chromatin remodeling complex subunit C1)
- BCL7C (BAF chromatin remodeling complex subunit BCL7C)
- SMARCE1 (SWI/SNF related BAF chromatin remodeling complex subunit E1)
- SMARCA2 (SWI/SNF related BAF chromatin remodeling complex subunit ATPase 2)
- ARID1A (AT-rich interaction domain 1A)
- SMARCB1 (SWI/SNF related BAF chromatin remodeling complex subunit B1)

Link: http://www.ncbi.nlm.nih.gov/gene/57492
